PD232667
Homo sapiens, Probes & Drugs

Targets (4):
- TGR: biochemical pActivity 5.25
- TAAR1 (trace amine associated receptor 1): cellular pActivity 5.28
- AMPC: biochemical pActivity 5.3
- RORC (RAR related orphan receptor C): biochemical pActivity 4.68
